Compounds and their targets, DrugCentral
Organism: Homo sapiens

meclozine: NR1I3 (antagonist; pIC50 7.16; nuclear hormone receptor); HRH1 (antagonist; mechanism of action; gpcr); HPN (pIC50 5.7; enzyme)
simvastatin: NR1I3 (nuclear hormone receptor); HMGCR (inhibitor; mechanism of action; pIC50 7.77; enzyme)
cerivastatin: NR1I3 (nuclear hormone receptor); HMGCR (inhibitor; mechanism of action; pIC50 8; enzyme)
tiracizine: NR1I3 (pIC50 5.39; nuclear hormone receptor)
famprofazone: NR2E1 (pKd 5.18; nuclear hormone receptor)
amcinonide: NR3C1 (agonist; mechanism of action; nuclear hormone receptor)
betamethasone acetate: NR3C1 (agonist; mechanism of action; nuclear hormone receptor)
betamethasone benzoate: NR3C1 (agonist; mechanism of action; nuclear hormone receptor)
betamethasone dipropionate: NR3C1 (agonist; mechanism of action; nuclear hormone receptor)
betamethasone valerate: NR3C1 (agonist; mechanism of action; nuclear hormone receptor)
cortivazol: NR3C1 (agonist; mechanism of action; nuclear hormone receptor)
dexamethasone acetate: NR3C1 (agonist; mechanism of action; nuclear hormone receptor)
flumetasone pivalate: NR3C1 (agonist; mechanism of action; nuclear hormone receptor)
fluprednisolone: NR3C1 (agonist; mechanism of action; nuclear hormone receptor)
ulobetasol propionate: NR3C1 (agonist; mechanism of action; nuclear hormone receptor)
halopredone acetate: NR3C1 (agonist; mechanism of action; nuclear hormone receptor)
hydrocortamate: NR3C1 (agonist; mechanism of action; nuclear hormone receptor)
hydrocortisone cypionate: NR3C1 (agonist; mechanism of action; nuclear hormone receptor)
loteprednol etabonate: NR3C1 (agonist; mechanism of action; nuclear hormone receptor)
medrysone: NR3C1 (agonist; mechanism of action; nuclear hormone receptor)
meprednisone: NR3C1 (agonist; mechanism of action; nuclear hormone receptor)
methylprednisolone acetate: NR3C1 (agonist; mechanism of action; nuclear hormone receptor)
methylprednisolone succinate: NR3C1 (agonist; mechanism of action; nuclear hormone receptor)
prednicarbate: NR3C1 (agonist; mechanism of action; nuclear hormone receptor)
prednisolone acetate: NR3C1 (agonist; mechanism of action; nuclear hormone receptor)
rimexolone: NR3C1 (agonist; mechanism of action; nuclear hormone receptor)
triamcinolone diacetate: NR3C1 (agonist; mechanism of action; nuclear hormone receptor)
desonide: NR3C1 (agonist; mechanism of action; nuclear hormone receptor)
difluprednate: NR3C1 (agonist; mechanism of action; nuclear hormone receptor)
clobetasone butyrate: NR3C1 (agonist; mechanism of action; nuclear hormone receptor)
hydrocortisone butyrate: NR3C1 (agonist; mechanism of action; nuclear hormone receptor)
prednisolone sodium phosphate: NR3C1 (agonist; mechanism of action; nuclear hormone receptor)
hydrocortisone succinate: NR3C1 (agonist; mechanism of action; nuclear hormone receptor)
alclometasone dipropionate: NR3C1 (agonist; mechanism of action; nuclear hormone receptor)
hydrocortisone valerate: NR3C1 (agonist; mechanism of action; nuclear hormone receptor)
hydrocortisone probutate: NR3C1 (agonist; mechanism of action; nuclear hormone receptor)
clocortolone pivalate: NR3C1 (agonist; mechanism of action; nuclear hormone receptor)
triamcinolone hexacetonide: NR3C1 (agonist; mechanism of action; nuclear hormone receptor)
hydrocortisone acetate: NR3C1 (agonist; mechanism of action; nuclear hormone receptor); SERPINA6 (pKi 7.55; secreted)
methylprednisolone: NR3C1 (agonist; mechanism of action; pEC50 8.5; nuclear hormone receptor); ANXA1 (cytosolic other); TRPC5 (activator; pEC50 4.92; ion channel)
